Organism: Mus musculus
Source: miEAA, GO Annotations indirect mature

microRNAs (16):
- mmu-miR-129-5p
- mmu-miR-136-5p
- mmu-miR-17-5p
- mmu-miR-297b-3p
- mmu-miR-301b-3p
- mmu-miR-34b-5p
- mmu-miR-425-5p
- mmu-miR-466a-3p
- mmu-miR-466d-3p
- mmu-miR-466e-3p
- mmu-miR-466n-3p
- mmu-miR-467g
- mmu-miR-669f-3p
- mmu-miR-669m-3p
- mmu-miR-694
- mmu-miR-9-5p

microRNA set: K6-linked polyubiquitin modification-dependent protein binding (GO:0071796)
